microRNA set: PIGF
Species: Homo sapiens
Database: miEAA, miRTarBase mature

microRNAs (2):
- hsa-miR-125b-5p
- hsa-miR-145-5p
